Organism: Homo sapiens
Source: miEAA, NPInter mature

microRNAs (44):
hsa-miR-323a-3p, hsa-miR-487a-3p, hsa-miR-489-3p, hsa-miR-192-3p, hsa-miR-543, hsa-miR-200a-3p, hsa-miR-181b-5p, hsa-miR-23a-3p, hsa-miR-1272, hsa-miR-23c, hsa-miR-369-3p, hsa-miR-1322, hsa-miR-1279, hsa-miR-452-3p, hsa-miR-200b-3p, hsa-miR-4262, hsa-miR-569, hsa-miR-3145-3p, hsa-miR-494-3p, hsa-miR-664a-3p, hsa-miR-23b-3p, hsa-miR-181d-5p, hsa-miR-425-3p, hsa-miR-302b-3p, hsa-miR-4676-3p,
hsa-miR-126-3p, hsa-miR-499a-3p, hsa-miR-556-3p, hsa-miR-323b-3p, hsa-miR-130a-3p, hsa-miR-656-3p, hsa-miR-1284, hsa-miR-892c-3p, hsa-miR-485-3p, hsa-miR-141-3p, hsa-miR-944, hsa-miR-1265, hsa-miR-4317, hsa-miR-216a-3p, hsa-miR-338-3p, hsa-miR-449b-3p, hsa-miR-655-3p, hsa-miR-302d-3p, hsa-miR-181b-3p

microRNA set: PSMC6
